Organism: Mus musculus
Source: miEAA, miRWalk GO mature

microRNAs (6):
mmu-miR-122-5p, mmu-miR-124-3p, mmu-miR-340-5p, mmu-miR-451a, mmu-miR-7b-5p, mmu-miR-9-5p

microRNA set: GO0045179 apical cortex
